# 353 min post first-cleavage Ce

Organism: Caenorhabditis elegans
Source: WormBase development annotations

The time period encompassing the 353rd minute post first cleavage at 20 Centigrade with respect to Sulston's lineage tree.

Genes expressed at this stage: WBPaper00040986 (57):
alr-1, ama-1, attf-4, C25D7.10, C50F7.5, cdc-5L, ceh-16, ceh-21, ceh-41, ceh-43, ceh-6, cep-1, cnd-1, dhhc-10, die-1, dsl-1, egl-27, egl-5, elt-1, elt-6, eor-1, F21D5.9, fkh-4, gadr-1, ges-1,
glp-1, lin-26, lin-32, lin-39, lsy-27, mab-5, madf-10, mnm-2, moe-3, myrf-2, nfyb-1, nhr-171, nhr-23, nhr-25, nhr-49, nhr-68, nhr-69, pal-1, pgp-3, pha-4, R144.3, rad-54.L2, rbm-26, saeg-2, sdz-28,
sup-37, swsn-7, tbx-8, tps-2, ttx-3, unc-130, zip-8

Identifier: WBls:0000464
Parent terms: is a occurrent; is a C. elegans life stage occurring during bean embryo; part of bean embryo Ce
